# 2'-Monophosphoadenosine 5'-Diphosphoribose

Organism: Homo sapiens
Source: Harmonizome dataset DrugBank Drug Targets
Set type: drug
Association: protein-drug associations by manual literature curation
Measurement: association by literature curation

Genes (29):
- ADH1B (alcohol dehydrogenase 1B (class I), beta polypeptide)
- AKR1A1 (aldo-keto reductase family 1 member A1)
- AKR1B1 (aldo-keto reductase family 1 member B)
- AKR1B10 (aldo-keto reductase family 1 member B10)
- AKR1C1 (aldo-keto reductase family 1 member C1)
- AKR1C2 (aldo-keto reductase family 1 member C2)
- AKR1C3 (aldo-keto reductase family 1 member C3)
- BLVRB (biliverdin reductase B)
- CRYZ (crystallin zeta)
- DCXR (dicarbonyl and L-xylulose reductase)
- DECR1 (2,4-dienoyl-CoA reductase 1)
- DHFR (dihydrofolate reductase)
- DHRS11 (dehydrogenase/reductase 11)
- DHRS4L1 (dehydrogenase/reductase 4 like 1 (pseudogene))
- FDXR (ferredoxin reductase)
- G6PD (glucose-6-phosphate dehydrogenase)
- HMGCR (3-hydroxy-3-methylglutaryl-CoA reductase)
- HSD11B1 (hydroxysteroid 11-beta dehydrogenase 1)
- HSD17B1 (hydroxysteroid 17-beta dehydrogenase 1)
- HSD17B8 (hydroxysteroid 17-beta dehydrogenase 8)
- IDH1 (isocitrate dehydrogenase (NADP(+)) 1)
- MDH1 (malate dehydrogenase 1)
- ME1 (malic enzyme 1)
- MTHFD1 (methylenetetrahydrofolate dehydrogenase, cyclohydrolase and formyltetrahydrofolate synthetase 1)
- NNT (nicotinamide nucleotide transhydrogenase)
- NOS1 (nitric oxide synthase 1)
- POR (cytochrome p450 oxidoreductase)
- PTGR1 (prostaglandin reductase 1)
- SPR (sepiapterin reductase)

Link: http://www.drugbank.ca/drugs/DB03461
